decreased rate of feeding behavior
Drosophila melanogaster, FlyBase phenotype annotations (phenotypic class, or the anatomical structure affected)

Phenotype that is a decrease in the total amount or frequency of feeding behavior (GO:0007631) over a given time interval, compared to wild-type. 'feeding behavior' is defined as: 'Behavior associated with the intake of food.'

Identifier: FBcv:0007516
Synonyms: reduced rate of feeding behavior
Parent terms: is a abnormal feeding behavior
Aspect: phenotypic class

Genes whose perturbation gives this phenotype (5):
- Clk (Clock): Clk<out> (adult stage) PMID:37531254
- Dif (Dorsal-related immunity factor): Dif<ΔB> (adult stage, female) PMID:35273084
- osi (orsai): osi<100B> (larval stage) PMID:36266680
- pHCl-2 (pH-sensitive chloride channel 2): pHCl-2<pTV-Cherry> (larval stage) PMID:32269334
- PheRS-m (Phenylalanyl-tRNA synthetase, mitochondrial): PheRS-m<D127Y> (codominant, second instar larval stage) PMID:36205831; PheRS-m<D127Y> (semidominant, third instar larval stage) PMID:36205831; PheRS-m<C19X> (first instar larval stage) PMID:36205831; 1 more
